purine nucleobase biosynthetic process
Drosophila melanogaster, Gene Ontology annotations

The chemical reactions and pathways resulting in the formation of purine nucleobases, one of the two classes of nitrogen-containing ring compounds found in DNA and RNA, which include adenine and guanine.

Identifier: GO:0009113
Synonyms: purine base anabolism; purine base biosynthesis; purine base biosynthetic process; purine base formation; purine base synthesis
Parent terms: is a purine nucleobase metabolic process; is a nucleobase biosynthetic process; is a purine-containing compound biosynthetic process
Child terms with annotated genes: purine nucleobase salvage (1); adenine biosynthetic process (2)
Aspect: biological process
Evidence codes: IC inferred by curator; IEA electronic annotation; IMP mutant phenotype

Genes annotated directly (4):
- Prat2 (Phosphoribosylamidotransferase 2): involved in, IEA
- Pfas (Phosphoribosylformylglycinamidine synthase): involved in, IMP PMID:3086869
- Gart (GART trifunctional enzyme): involved in, IC PMID:3080748; IMP PMID:3086869; IEA
- Prat (Phosphoribosylamidotransferase): involved in, IEA

Further genes annotated to more specific terms (1):
- Aprt (Adenine phosphoribosyltransferase)
